Organism: Rattus norvegicus
Source: Gene Ontology annotations
Aspect: biological process
Evidence codes: ISO sequence orthology

Genes annotated directly (2):
- Kiaa0319 (KIAA0319 homolog): acts upstream of or within, ISO
- Tnr (tenascin R): acts upstream of or within, ISO

GO term: negative regulation of axon extension involved in regeneration
Any process that stops, prevents, or reduces the frequency, rate or extent of axon extension involved in regeneration.
Identifier: GO:0048692
Synonyms: down regulation of axon extension involved in regeneration; down-regulation of axon extension involved in regeneration; downregulation of axon extension involved in regeneration
Parent terms: is a negative regulation of axon extension; is a negative regulation of sprouting of injured axon
Regulates: negatively regulates axon extension involved in regeneration
